microRNA set: regulation of hemoglobin biosynthetic process (GO:0046984)
Species: Rattus norvegicus
Database: miEAA, GO Annotations indirect mature

microRNAs (1):
- rno-miR-210-3p
